Organism: Caenorhabditis elegans
Source: Gene Ontology annotations
Aspect: biological process
Evidence codes: IBA biological aspect of ancestor

Genes annotated directly (2):
- lgc-36 (Ligand-Gated ion Channel): involved in, IBA
- lgc-37 (Ligand-Gated ion Channel): involved in, IBA

GO term: inhibitory synapse assembly
The aggregation, arrangement and bonding together of a set of components to form an inhibitory synapse.
Identifier: GO:1904862
Synonyms: inhibitory synapse formation
Parent terms: is a synapse assembly
